Organism: Mus musculus
Source: Mouse Genome Informatics, Mammalian Phenotype annotations of single-gene genotypes

Genes whose perturbation gives this phenotype (3):
- Edar (ectodysplasin-A receptor): Edar<dl>/Edar<dl> PMID:892445; Edar<dl-J>/Edar<dl-J> PMID:892445
- Sox18 (SRY (sex determining region Y)-box 18): Sox18<Ra>/Sox18<+>; Sox18<Ra-Op>/Sox18<+>
- Cux1 (cut-like homeobox 1): Cux1<tm1Mbu>/Cux1<tm1Mbu> PMID:11544187

Phenotype: absent auchene hairs
absence of truncal hairs having a single constriction and bend about midway along the hair shaft, and contain two or more air cells in the medulla
Identifier: MP:0006363
Parent terms: is a abnormal auchene hair morphology
